Organism: Homo sapiens
Source: Rat Genome Database disease ontology annotations
Evidence codes: IEP expression pattern

Genes annotated directly (1):
- SERPINF1 (serpin family F member 1): IEP PMID:12957143

Disease: Sickle Cell Retinopathy
This represents the effects of arteriolar and capillary occlusions in the retina as a result of sickle cell anemia.
Identifier: DOID:9007835
Parent terms: is a sickle cell anemia; is a retinal disease
